Organism: Danio rerio
Source: Gene Ontology annotations
Aspect: biological process
Evidence codes: IBA biological aspect of ancestor

Genes annotated directly (1):
- dnajc5ab (DnaJ heat shock protein family (Hsp40) member C5ab): involved in, IBA

GO term: regulation of synaptic vesicle cycle
Any process that modulates the frequency, rate or extent of the synaptic vesicle cycle.
Identifier: GO:0098693
Parent terms: is a regulation of vesicle-mediated transport
Regulates: regulates synaptic vesicle cycle
